MAFA (MAF bZIP transcription factor A)
Homo sapiens, ChEA3 tissue library, hematopoietic

Content: genes co-expressed with the factor in samples of this tissue

Co-expressed genes (300):
LOC440461, TCF3, KREMEN2, SLC6A8, SYVN1, HIP1R, GDF15, FAM53B, MKNK2, STK11, PIM1, KLHDC8A, PRKCG, NIBAN3, IGHM, AEBP1, DTX1, BBC3, ASH2LP1, ABCA7, RAB3IL1, CDC25B, SLC6A9, UBE2S, KLF1,
ZNF653, RAP1GAP, ATP2A3, SLC1A5, ADAMTS7P3, TMEM63B, RP3-465N24.5, ENTPD8, FZR1, INTS1, BACH2, CDC34, PITPNM2, PCSK9, CALML6, FOXO6, LAMA5, IGKV2OR2-10, CCDC71L, CHST2, SBF1, RAB6B, H2AX, TLE5, RBM38,
KLHL14, SLC2A1, EPB41, AMDHD2, SERPINH1P1, RBM42, PAX5, CD24, KIFC1, ICAM5, NHLRC4, BSG, ARVCF, SCAF1, SLC6A18, TP53I13, HECTD4, BAG6, HK1, CDC42BPG, UTS2R, DMTN, TMUB1, KLC2, SLC7A5,
BCL2L1, KLHL17, ESRRA, YPEL4, FDXR, OMP, CBARP, LONP1, CTC-756D1.1, CELSR2, HES6, TCL1A, GATAD2A, COL18A1, PHOSPHO1, CD72, SCRIB, MAF1, PPP2R5B, TRAJ54, OPLAH, DNAJB2, NTN3, UBXN6, AP2A1,
RHAG, AC011530.4, UBE2M, NATD1, IQSEC1, WDR81, DDIT4, CARM1, GUK1, CHAC1, PRRC2A, CCDC106, SPTB, CD19, UBAC1, CPOX, NUDT4B, NUDT4P2, DNASE1L2, FOXO4, DCAF15, NDOR1, NEURL4, AMH, RNF224,
HSF1, OSBP2, ANKRD9, KIF26A, FKBP8, ZNF777, EPB42, BCL7A, PFKL, GSK3A, HIRA, PPP1R9B, SYPL2, SLC4A2, BTG2, RP11-96J15.1, FOXP4, AARS1, FCRL1, RNF187, SIT1, STK40, CARD11, UBALD1, HDGF,
TRIM10, PCNX3, DVL1, TMEM86B, TNK2, NDUFB4P8, FSCN2, SLC22A23, KDM5C, CD79A, UBE2SP2, TRIB3, TRABD, CEP131, ERFE, RP11-564D11.3, GOLGA2P7, DNM2, SESN2, SH3GLB2, WDTC1, ECI1, ARHGAP39, CDKN2C, CH507-9B2.2,
ACHE, GYPA, CDH24, ZNF628, REXO1, MAGEA2, CDC20, GLRX5, QSOX2, OR5B12, SLC4A1, LRRC30, TRAF4, XPO7, NOP53, KISS1R, CTU1, ACE3P, FSTL5, OR10H4, SLC20A1P2, TMCC2, MRGPRE, TNS1, KRTAP23-1,
LRP10, OR5AC1, TTC7A, RP1-172I22.1, RP11-154D9.1, KCNH2, HMGA1P1, LY6D, OR1P1, OR4A19P, HKDC1, RP11-521P1.1, DLL3, HCFC1, CERS1, KLHDC8B, NSMF, ANK1, KRTAP11-1, CTD-2151A2.2, JAZF1, DOT1L, ESPN, RP11-417J1.3, SCYL1,
OR5H3P, RCSD1, ANP32BP2, RP11-460B17.1, SLC25A39, NKX2-4, LINGO1, NELFB, AC002310.11, PSMD3, GYPC, IQSEC3P1, RP11-228G3.1, RUBCNL, MYO1D, TMEM240, FHDC1, CTD-2183H9.7, EIF2AK1, YDJC, ZNF316, VN1R42P, H3-4, OR2E1P, CKB,
ANAPC2, RP5-1055C14.6, VARS1, YIF1B, UPF1, MAZ, GTPBP2, REEP6, PRSS3P5, WBP1LP2, ALX3, GALNS, MRGPRG, RILP, MAGEA12, CLCN4, HCN2, RBMY2NP, GRIN2D, ATF5, CCNO, DNAJC6, ELK1, MAGEA4, PIK3R2,
SDHCP1, DGCR2, DDX54, OR4A8, CPTP, NUTM2A, KRTAP24-1, AC131097.4, KIF2C, DGKD, RP13-644M16.3, RP11-84O12.3, SPINK14, TMEM250, CPLANE2, MGAT3, TMEM259, RP11-19P22.2, OR51B8P, FBRSL1, R3HDM4, MTA1, USF2, AC011999.1, LBH
